Organism: Bos taurus
Source: Gene Ontology annotations
Aspect: molecular function
Evidence codes: IEA electronic annotation

Genes annotated directly (1):
- NUDT5 (nudix hydrolase 5): enables, IEA

Further genes annotated to more specific terms (1):
- NUDT14 (nudix hydrolase 14)

GO term: ADP-sugar pyrophosphatase activity
Catalysis of the reaction: ADP-sugar + H2O = AMP + alpha-D-aldose 1-phosphate.
Identifier: GO:0019144
Synonyms: ADP-sugar diphosphatase activity
Parent terms: is a pyrophosphatase activity
Child terms with annotated genes: ADP-glucose pyrophosphatase activity (1)
